GO term: intermediate filament polymerization or depolymerization
Species: Rattus norvegicus
Database: Gene Ontology annotations
Description: Assembly or disassembly of intermediate filaments by the addition or removal of component parts from a filament.
Identifier: GO:0045105
Parent terms: is a protein-containing complex organization; part of intermediate filament cytoskeleton organization
Child terms with annotated genes: intermediate filament polymerization (2)
Aspect: biological process
Evidence codes: IDA direct assay

Genes annotated directly (2):
- Nefl (neurofilament light chain): involved in, IDA PMID:10362553
- Nefm (neurofilament medium chain): involved in, IDA PMID:10362553

Further genes annotated to more specific terms (1):
Krt5
